Organism: Homo sapiens
Source: Harmonizome dataset ENCODE Transcription Factor Binding Site Profiles (part 3 of 3)
Set type: transcription factor binding site profile
Association: gene-transcription factor binding site profile associations by binding of transcription factor near transcription start site of gene in cell line
Measurement: transcription factor DNA-binding by ChIP-seq

Genes, continued:
RNF146, RNF151, RNF167, RNF168, RNF181, RNF185, RNF19A, RNF2, RNF20, RNF207, RNF216, RNF216P1, RNF223, RNF224, RNF24, RNF25, RNF31, RNF34, RNF38, RNF4, RNF40, RNF41, RNF43, RNF44, RNF5P1,
RNF6, RNF7, RNF8, RNFT2, RNGTT, RNH1, RNMT, RNPC3, RNPEP, RNPS1, RNU11, RNU12, RNU4ATAC, RNU6ATAC, RO60, ROCK2, ROMO1, ROPN1B, RP2, RPA2, RPAIN, RPAP1, RPAP3, RPE, RPF1,
RPF2, RPGR, RPIA, RPL10, RPL10A, RPL11, RPL12, RPL13, RPL13A, RPL13AP5, RPL15, RPL17, RPL17-C18orf32, RPL18, RPL18A, RPL19, RPL21, RPL21P28, RPL22, RPL22L1, RPL23, RPL23A, RPL23AP7, RPL24, RPL26,
RPL26L1, RPL27, RPL27A, RPL28, RPL29, RPL3, RPL30, RPL31, RPL32, RPL32P3, RPL34, RPL35, RPL35A, RPL36, RPL36A, RPL36A-HNRNPH2, RPL36AL, RPL37, RPL37A, RPL38, RPL39, RPL4, RPL41, RPL6, RPL7,
RPL7A, RPL7L1, RPL8, RPLP1, RPLP2, RPN1, RPN2, RPP38, RPP38-DT, RPP40, RPPH1, RPRD1A, RPRD1B, RPRD2, RPS10, RPS10-NUDT3, RPS10P7, RPS11, RPS12, RPS13, RPS14, RPS15, RPS15A, RPS16, RPS17,
RPS19, RPS19BP1, RPS2, RPS20, RPS21, RPS23, RPS24, RPS25, RPS26, RPS27, RPS27A, RPS27L, RPS29, RPS3, RPS3A, RPS4X, RPS5, RPS6, RPS6KA1, RPS6KA3, RPS6KB2, RPS6KC1, RPS7, RPS9, RPSA,
RPTOR, RPUSD3, RPUSD4, RRAGA, RRAS, RRBP1, RRM1, RRM2B, RRN3, RRP1, RRP12, RRP15, RRP8, RRP9, RRS1, RSBN1, RSBN1L, RSF1, RSL1D1, RSL24D1, RSPH1, RSPH3, RSPRY1, RSRC1, RSRC2,
RSRP1, RSU1, RTCA, RTF2, RTKN, RTL8A, RTN4, RTRAF, RTTN, RUNDC1, RUSC1-AS1, RUSF1, RUVBL1, RUVBL2, RWDD1, RWDD2A, RWDD2B, RWDD3, RWDD4, RXYLT1, S100A1, S100A11, S100A13, S100PBP, SAAL1,
SACK1B, SACK1E, SACK1H, SACM1L, SAE1, SAFB, SAFB2, SAMD10, SAMD12, SAMD12-AS1, SAMD15, SAMD4B, SAMD8, SAMM50, SAMTOR, SAP130, SAP18, SAP30, SAP30BP, SAP30L, SAR1A, SAR1B, SARNP, SARS1, SARS2,
SART1, SART3, SASS6, SAT1, SAXO2, SAXO6, SBDS, SBDSP1, SBNO2, SCAF1, SCAF11, SCAF8, SCAMP1, SCAMP2, SCAMP3, SCAND1, SCAND2P, SCAND3, SCARNA13, SCARNA16, SCARNA2, SCFD1, SCFD2, SCLT1, SCLY,
SCNM1, SCO1, SCRIB, SCRN3, SCYL2, SCYL3, SDAD1, SDCCAG8, SDE2, SDF2, SDF4, SDHAF1, SDHAF2, SDHB, SDHC, SDHD, SDR39U1, SDR42E1, SDSL, SEC11A, SEC13, SEC14L1, SEC22B, SEC22C, SEC23A,
SEC23B, SEC23IP, SEC24A, SEC24B, SEC24B-AS1, SEC24C, SEC31A, SEC61G, SECISBP2, SECISBP2L, SEH1L, SEL1L, SELENBP1, SELENOH, SELENOK, SELENOS, SELENOW, SELL, SEM1, SEMA3E, SEMA4B, SEMA6A, SENP1, SENP2, SENP5,
SENP7, SEPHS2, SEPSECS, SEPTIN10, SEPTIN2, SEPTIN7, SEPTIN7P2, SEPTIN7P9, SERBP1, SERF2-C15ORF63, SERGEF, SERHL, SERINC1, SERINC3, SERINC4, SERINC5, SERP1, SERPINA1, SERPINA3, SERPINB1, SERPINB8, SERPINH1, SERPINI1, SERTAD1, SERTAD3,
SESN1, SESN2, SETD1A, SETD2, SETD3, SETD4, SETD5, SETD6, SETD7, SETDB1, SETDB2, SETMAR, SETX, SEZ6L2, SF1, SF3A1, SF3A2, SF3A3, SF3B1, SF3B2, SF3B3, SF3B4, SF3B5, SF3B6, SFI1,
SFR1, SFSWAP, SFT2D1, SFT2D2, SFT2D3, SFXN3, SFXN5, SGMS1, SGO1, SGO2, SGSH, SGTA, SH2B1, SH2D3A, SH2D4B, SH3BGRL, SH3BGRL3, SH3BP5L, SH3TC1, SH3YL1, SHARPIN, SHB, SHC1, SHF, SHISA9,
SHKBP1, SHLD1, SHLD2, SHOC2, SHPK, SHQ1, SHTN1, SIAH2, SIGIRR, SIKE1, SIN3A, SIPA1L3, SIRAL1, SIRT2, SIRT3, SIRT4, SIRT5, SIRT6, SIRT7, SIVA1, SIX5, SKA1, SKA2, SKA3, SKAP2,
SKIC8, SKP2, SLAIN2, SLBP, SLC11A2, SLC12A9, SLC15A4, SLC16A13, SLC17A5, SLC1A5, SLC20A2, SLC22A15, SLC25A1, SLC25A11, SLC25A14, SLC25A15, SLC25A16, SLC25A19, SLC25A20, SLC25A21, SLC25A24, SLC25A25, SLC25A28, SLC25A3, SLC25A30,
SLC25A32, SLC25A35, SLC25A36, SLC25A38, SLC25A4, SLC25A40, SLC25A44, SLC25A45, SLC25A46, SLC25A5, SLC25A5-AS1, SLC25A53, SLC26A11, SLC26A2, SLC27A2, SLC27A3, SLC29A2, SLC30A5, SLC30A6, SLC30A7, SLC30A9, SLC31A1, SLC33A1, SLC33A2, SLC35A1,
SLC35A2, SLC35A3, SLC35A4, SLC35A5, SLC35B1, SLC35B3, SLC35B4, SLC35C1, SLC35D2, SLC35E1, SLC35E3, SLC35F5, SLC35F6, SLC35H1, SLC36A1, SLC37A3, SLC38A1, SLC38A10, SLC38A12, SLC38A6, SLC38A9, SLC39A1, SLC39A11, SLC39A13, SLC39A3,
SLC39A6, SLC39A9, SLC44A1, SLC45A4, SLC46A3, SLC49A4, SLC4A1AP, SLC4A2, SLC50A1, SLC52A2, SLC5A6, SLC60A2, SLC61A1, SLC66A3, SLC67A1-AS, SLC67A2, SLC6A14, SLC6A6, SLC6A9, SLC75A1, SLC7A6, SLC7A6OS, SLC9A1, SLC9A8, SLC9B1,
SLC9D1, SLEAR, SLF1, SLF2, SLFN5, SLIRP, SLIRP-OT1, SLMAP, SLMO2-ATP5E, SLU7, SLX4, SLX4IP, SLX9, SMAD2, SMAD5, SMAP1, SMAP2, SMARCA2, SMARCA5, SMARCAD1, SMARCAL1, SMARCC1, SMARCC2, SMARCD1, SMARCD2,
SMARCE1, SMC1A, SMC2, SMC5, SMC6, SMCR8, SMG1, SMG5, SMG7, SMG7-AS1, SMG8, SMIM11, SMIM12, SMIM14, SMIM15, SMIM19, SMIM20, SMIM26, SMIM29, SMIM7, SMNDC1, SMPD2, SMPD3, SMPD4, SMS,
SMU1, SMUG1, SMURF1, SNAP23, SNAP29, SNAP47, SNAPC3, SNAPC5, SNAPIN, SND1, SNF8, SNHG10, SNHG11, SNHG12, SNHG20, SNHG29, SNHG3, SNHG6, SNHG7, SNHG9, SNIP1, SNORA11B, SNORA13, SNORA14B, SNORA16A,
SNORA17A, SNORA17B, SNORA21, SNORA26, SNORA3A, SNORA44, SNORA50C, SNORA57, SNORA6, SNORA61, SNORA64, SNORA70, SNORA71D, SNORA71E, SNORA78, SNORA7A, SNORA84, SNORD101, SNORD104, SNORD105, SNORD12B, SNORD12C, SNORD15A, SNORD18A, SNORD2,
SNORD24, SNORD35B, SNORD36B, SNORD42B, SNORD43, SNORD45A, SNORD45C, SNORD49A, SNORD49B, SNORD54, SNORD58A, SNORD58B, SNORD58C, SNORD60, SNORD61, SNORD68, SNORD74, SNORD75, SNORD76, SNORD95, SNORD96A, SNRNP200, SNRNP27, SNRNP35, SNRNP48,
SNRNP70, SNRPA, SNRPA1, SNRPB, SNRPB2, SNRPC, SNRPD1, SNRPD2, SNRPD3, SNRPE, SNRPG, SNTB2, SNU13, SNW1, SNX1, SNX10, SNX11, SNX13, SNX14, SNX17, SNX19, SNX27, SNX29, SNX3, SNX30,
SNX33, SNX4, SNX5, SNX7, SOAT1, SOCS2, SOCS4, SOCS7, SORBS1, SORBS3, SOS1, SOS2, SOWAHC, SOX4, SP1, SP100, SP110, SP2, SP3, SP4, SPA17, SPACA5, SPAG4, SPAG5, SPAG5-AS1,
SPAG7, SPAG8, SPAST, SPATA12, SPATA17, SPATA2, SPATA24, SPATA2L, SPATA33, SPATA4, SPATA6, SPATA6L, SPATS2, SPC25, SPCS1, SPG11, SPG21, SPHK2, SPICE1, SPIDR, SPIN3, SPINDOC, SPINT2, SPNS1, SPOPL,
SPOUT1, SPPL2A, SPR, SPRED1, SPRED2, SPRING1, SPRTN, SPRYD3, SPRYD4, SPRYD7, SPSB2, SPSB3, SPTAN1, SPTBN2, SPTLC1, SPTLC2, SPTSSB, SPTY2D1, SQOR, SRA1, SRBD1, SRC, SRCAP, SRD5A1, SREK1,
SREK1IP1, SRF, SRFBP1, SRI, SRP14, SRP19, SRP54, SRP72, SRPRA, SRRD, SRRM1, SRRM2, SRRT, SRSF1, SRSF11, SRSF2, SRSF3, SRSF4, SRSF5, SRSF7, SRSF8, SS18, SS18L2, SSBP1, SSBP2,
SSC4D, SSH3, SSNA1, SSR1, SSR2, SSR3, SSR4, SSR4P1, SSU72, ST20, ST20-AS1, ST20-MTHFS, ST3GAL1, ST7L, STAG1, STAG3L4, STAM2, STAMBP, STARD13, STARD3, STARD3NL, STARD4, STARD7, STAT1, STAT2,
STAT3, STAT6, STAU1, STBD1, STC2, STEAP3, STEAP4, STEEP1, STIL, STIP1, STK10, STK11IP, STK16, STK25, STK26, STK35, STK36, STK38L, STK4, STK40, STMN3, STMP1, STN1, STOML1, STOML2,
STPG1, STPG2, STRA13, STRADA, STRADB, STRIP1, STRN, STT3A, STT3B, STX10, STX12, STX16, STX16-NPEPL1, STX17, STX18, STX19, STX4, STX5, STX6, STX7, STX8, STXBP2, STXBP3, STXBP4, STXBP5,
STYX, STYXL1, SUB1, SUCLG1, SUCLG2, SUCO, SUDS3, SUFU, SUGCT, SUGP1, SUGT1, SUGT1P3, SUMF2, SUMO1, SUN2, SUPT16H, SUPT20H, SUPT3H, SUPT4H1, SUPT5H, SUPT6H, SUPT7L, SURF1, SURF2, SURF6,
SVIP, SWI5, SWSAP1, SWT1, SYAP1, SYCE3, SYF2, SYMPK, SYNCRIP, SYNGAP1, SYNJ1, SYNJ2BP, SYNJ2BP-COX16, SYNRG, SYPL1, SYS1, SYS1-DBNDD2, SYT11, SYT12, SYVN1, SZRD1, SZT2, TAB3, TACC3, TACO1,
TACSTD2, TADA1, TADA3, TAF1, TAF10, TAF11, TAF12, TAF13, TAF1A, TAF1B, TAF1C, TAF1D, TAF2, TAF3, TAF4, TAF5, TAF7, TAF8, TAF9, TAGLN2, TALDO1, TAMM41, TANGO2, TANGO6, TANK,
TAOK2, TAOK3, TARBP2, TARS1, TARS2, TAS1R1, TASOR, TASOR2, TASP1, TATDN1, TAX1BP1, TAX1BP3, TBC1D10A, TBC1D10B, TBC1D12, TBC1D14, TBC1D15, TBC1D17, TBC1D2, TBC1D22A, TBC1D23, TBC1D25, TBC1D2B, TBC1D31, TBC1D32,
TBC1D5, TBC1D7, TBC1D8, TBC1D8B, TBCB, TBCC, TBCCD1, TBCE, TBCEL, TBCK, TBK1, TBL3, TBP, TBPL1, TCAF1, TCAIM, TCEA1, TCEAL1, TCEANC, TCEANC2, TCERG1, TCF12, TCF25, TCF7L2, TCHP,
TCIRG1, TCOF1, TCP1, TCP11L1, TCP11L2, TCTA, TCTN3, TDG, TDP1, TDP2, TDRD1, TDRD12, TDRD3, TDRD7, TDRKH, TEAD4, TECPR1, TEDC1, TEFM, TELO2, TEN1, TEN1-CDK3, TENT2, TENT5A, TENT5C,
TEP1, TEPSIN, TERC, TERF1, TERF2, TERF2IP, TESK1, TESK2, TEX10, TEX2, TEX22, TFAM, TFAP2C, TFB1M, TFB2M, TFE3, TFEB, TFF3, TFG, TFIP11, TFPI, TFPT, TGDS, TGFA, TGFB1,
TGOLN2, TGS1, THADA, THAP1, THAP10, THAP11, THAP12, THAP2, THAP4, THAP5, THAP6, THAP7, THAP7-AS1, THAP9, THBD, THEM4, THEM6, THG1L, THNSL2, THOC1, THOC2, THOC5, THOC6, THRAP3, THSD1P1,
THUMPD1, THUMPD3, THYN1, TIAL1, TIAM1, TIGAR, TIGD1, TIGD3, TIGD4, TIGD6, TIGD7, TIMCC, TIMELESS, TIMM10, TIMM10B, TIMM13, TIMM17A, TIMM17B, TIMM21, TIMM22, TIMM29, TIMM50, TIMM8A, TIMM8B, TIMM9,
TIMMDC1, TIMP1, TINF2, TIPARP, TIPARP-AS1, TIPIN, TIPRL, TJP2, TKFC, TLE1, TLE6, TLN1, TLNRD1, TLR2, TM2D1, TM2D2, TM2D3, TM4SF4, TM9SF1, TM9SF2, TM9SF3, TM9SF4, TMA16, TMA7, TMBIM4,
TMBIM6, TMC4, TMC8, TMCO1, TMCO4, TMED10, TMED2, TMED3, TMED5, TMED7, TMED7-TICAM2, TMED8, TMED9, TMEM101, TMEM102, TMEM105, TMEM106A, TMEM109, TMEM11, TMEM115, TMEM116, TMEM117, TMEM120A, TMEM123, TMEM126A,
TMEM126B, TMEM127, TMEM128, TMEM129, TMEM134, TMEM138, TMEM144, TMEM147, TMEM14A, TMEM14B, TMEM14C, TMEM154, TMEM160, TMEM161B, TMEM164, TMEM167A, TMEM167B, TMEM168, TMEM170A, TMEM175, TMEM179B, TMEM18, TMEM183A, TMEM183BP, TMEM184A,
TMEM184C, TMEM185A, TMEM186, TMEM187, TMEM191A, TMEM192, TMEM198, TMEM198B, TMEM203, TMEM205, TMEM208, TMEM209, TMEM214, TMEM216, TMEM222, TMEM223, TMEM230, TMEM234, TMEM238, TMEM242, TMEM243, TMEM245, TMEM248, TMEM250, TMEM253,
TMEM258, TMEM260, TMEM267, TMEM33, TMEM35B, TMEM38A, TMEM39A, TMEM40, TMEM41A, TMEM41B, TMEM43, TMEM44, TMEM50A, TMEM53, TMEM59, TMEM60, TMEM62, TMEM67, TMEM68, TMEM69, TMEM72-AS1, TMEM79, TMEM87A, TMEM87B, TMEM91,
TMEM94, TMEM9B, TMF1, TMLHE, TMOD2, TMOD3, TMTC2, TMTC3, TMUB1, TMUB2, TMX1, TMX2, TMX2-CTNND1, TMX3, TNFAIP1, TNFAIP8, TNFRSF11B, TNFSF13, TNFSF15, TNIP2, TNK1, TNK2, TNKS2, TNPO2, TNPO3,
TNRC18, TNRC6B, TOB1, TOB2, TOB2P1, TOE1, TOGARAM1, TOM1L1, TOM1L2, TOMM20, TOMM22, TOMM40, TOMM40L, TOMM5, TOMM6, TOMM7, TOMM70, TOP1, TOP1MT, TOP3A, TOP3B, TOPBP1, TOPORS, TOR1A, TOR1AIP1,
TOR2A, TOR3A, TOX4, TP53, TP53BP1, TP53RK, TP53TG1, TPBG, TPD52L2, TPGS1, TPI1P2, TPK1, TPMT, TPP1, TPP2, TPR, TPRG1L, TPRKB, TPRN, TPT1, TPX2, TRA2B, TRADD, TRAF2, TRAF3IP2,
TRAF4, TRAF6, TRAF7, TRAFD1, TRAIP, TRAK2, TRAPPC1, TRAPPC10, TRAPPC11, TRAPPC12, TRAPPC13, TRAPPC14, TRAPPC2, TRAPPC2B, TRAPPC3, TRAPPC4, TRAPPC6A, TRAPPC6B, TRAPPC8, TRAPPC9, TREX1, TRIAP1, TRIB1, TRIM11, TRIM23,
TRIM24, TRIM25, TRIM33, TRIM35, TRIM38, TRIM4, TRIM41, TRIM44, TRIM46, TRIM52, TRIM56, TRIM62, TRIM8, TRIO, TRIP10, TRIP11, TRIP12, TRIP4, TRIQK, TRIR, TRMO, TRMT1, TRMT10A, TRMT10B, TRMT10C,
TRMT11, TRMT112, TRMT13, TRMT1L, TRMT2A, TRMT2B, TRMT44, TRMT5, TRMT6, TRMT61A, TRMT61B, TRMU, TRNAU1AP, TRNT1, TROAP, TRPC4AP, TRPM7, TRPT1, TRUB1, TRUB2, TSACC, TSC1, TSC2, TSC22D3, TSC22D4,
TSEN34, TSEN54, TSFM, TSG101, TSGA10, TSLIG1, TSLIG2, TSLIG3A, TSLIG3C, TSN, TSNARE1, TSNAX, TSNAX-DISC1, TSNAXIP1, TSPAN31, TSPAN6, TSR2, TSR3, TSSC4, TSSK6, TSTD1, TSTD2, TTBK2, TTC1, TTC13,
TTC14, TTC16, TTC17, TTC21A, TTC21B, TTC23, TTC23L, TTC27, TTC31, TTC32, TTC33, TTC39B, TTC4, TTC41P, TTC5, TTC8, TTC9C, TTF1, TTF2, TTI1, TTI2, TTK, TTLL11, TTLL12, TTLL3,
TTLL5, TTPAL, TUBA1B, TUBA1C, TUBB4B, TUBE1, TUBGCP3, TUBGCP4, TUBGCP6, TUFM, TUFT1, TUG1, TULP2, TUSC1, TUSC2, TUT1, TUT7, TWF1, TWNK, TXLNA, TXN2, TXNDC11, TXNDC12, TXNDC15, TXNDC17,
TXNDC9, TXNIP, TXNL1, TXNL4B, TYK2, TYSND1, TYW1, TYW1B, TYW2, TYW3, TYW5, U2AF1, U2AF1L4, U2AF2, U2SURP, UACA, UBA1, UBA52, UBA6, UBAC2, UBAC2-AS1, UBALD1, UBAP2, UBAP2L, UBB,
UBC, UBE2B, UBE2D1, UBE2E1, UBE2F, UBE2F-SCLY, UBE2J2, UBE2L3, UBE2M, UBE2N, UBE2Q1, UBE2R2, UBE2S, UBE2T, UBE2V1, UBE2V2, UBE2Z, UBE3B, UBE3D, UBE4A, UBFD1, UBIAD1, UBL3, UBL5, UBL7,
UBLCP1, UBN2, UBOX5, UBP1, UBQLN1, UBQLN4, UBR1, UBR2, UBR4, UBR5, UBR7, UBTF, UBXN1, UBXN2B, UBXN4, UBXN6, UBXN8, UCHL3, UCHL5, UCKL1, UCP2, UEVLD, UFC1, UFD1, UFL1,
UFM1, UGDH, UGGT1, UGGT2, UGP2, UHMK1, UHRF2, UIMC1, ULK4, UMPS, UNC13D, UNC45A, UNC50, UNK, UPF2, UPF3B, UQCC1, UQCC3, UQCC5, UQCR10, UQCR11, UQCRC2, UQCRFS1, UQCRH, UQCRQ,
URB1, URB1-DT, URM1, UROD, USB1, USE1, USF1, USF3, USO1, USP1, USP11, USP15, USP16, USP19, USP20, USP24, USP3, USP30, USP32, USP33, USP34, USP35, USP36, USP37, USP38,
USP39, USP4, USP42, USP43, USP48, USP49, USP5, USP53, USP6NL, USP7, USP8, USP9X, USPL1, UTP11, UTP14A, UTP15, UTP18, UTP20, UTP23, UTP25, UTP3, UTP4, UTP6, UTS2B, UVRAG,
UVSSA, UXT, VAC14, VAMP3, VAMP4, VAMP8, VAPB, VASP, VAV2, VCF1, VCF2, VCPIP1, VCPKMT, VDAC2, VEZF1, VEZT, VGLL1, VGLL4, VHL, VIPAS39, VIPR1, VIRMA, VKORC1, VMA12, VMA21,
VMA22, VMAC, VMP1, VOPP1, VPS11, VPS13A, VPS13B, VPS13C, VPS16, VPS18, VPS25, VPS26A, VPS26B, VPS26C, VPS29, VPS33A, VPS33B, VPS35L, VPS36, VPS37A, VPS37C, VPS39, VPS41, VPS45, VPS4A,
VPS4B, VPS50, VPS53, VPS72, VPS8, VRK1, VRK2, VRK3, VTA1, VTI1A, VTI1B, VTRNA1-2, WAC, WAPL, WARS1, WARS2, WASF1, WASF2, WASH2P, WASHC2A, WASHC2C, WASHC3, WASHC5, WBP1, WBP11,
WBP1L, WBP2, WBP4, WDCP, WDFY2, WDHD1, WDPCP, WDR1, WDR11, WDR12, WDR17, WDR19, WDR20, WDR24, WDR25, WDR27, WDR3, WDR31, WDR35, WDR36, WDR37, WDR4, WDR43, WDR44, WDR45,
WDR45B, WDR5, WDR53, WDR54, WDR55, WDR59, WDR5B, WDR70, WDR73, WDR74, WDR75, WDR76, WDR77, WDR83OS, WDR87, WDR89, WDR93, WDSUB1, WDTC1, WEE1, WFDC10A, WFDC3, WFDC9, WHAMM, WIPF2,
WIPI1, WNK1, WRAP53, WRAP73, WRNIP1, WTAP, WWC2, WWC2-AS2, WWOX, WWP1, WWP2, XAB2, XBP1, XIAP, XKR7, XKR9, XPC, XPO1, XPO5, XPO6, XPO7, XPOT, XRCC1, XRCC2, XRCC4,
XRCC5, XRN2, XTBD1, YARS1, YARS2, YBEY, YBX1, YDJC, YEATS2, YEATS4, YES1, YIF1A, YIPF1, YIPF2, YIPF3, YIPF4, YIPF5, YIPF6, YJU2, YJU2B, YKT6, YLPM1, YME1L1, YPEL3, YRDC,
YTHDC1, YTHDF1, YTHDF2, YTHDF3, YWHAB, YWHAE, YWHAQ, YWHAZ, YY1AP1, ZBED11, ZBED5, ZBED8, ZBED8L, ZBTB1, ZBTB11, ZBTB17, ZBTB2, ZBTB20, ZBTB24, ZBTB25, ZBTB26, ZBTB3, ZBTB33, ZBTB35, ZBTB37,
ZBTB4, ZBTB40, ZBTB41, ZBTB43, ZBTB45, ZBTB49, ZBTB5, ZBTB6, ZBTB7B, ZC3H10, ZC3H12A, ZC3H13, ZC3H15, ZC3H18, ZC3H3, ZC3H4, ZC3H6, ZC3H7A, ZC3HAV1, ZC3HC1, ZCCHC10, ZCCHC2, ZCCHC3, ZCCHC4, ZCCHC7,
ZCCHC8, ZCCHC9, ZCRB1, ZCWPW1, ZDHHC12, ZDHHC13, ZDHHC14, ZDHHC16, ZDHHC18, ZDHHC20, ZDHHC21, ZDHHC24, ZDHHC4, ZDHHC5, ZDHHC6, ZDHHC7, ZER1, ZFAND1, ZFAND2A, ZFAND3, ZFAND4, ZFAND5, ZFAS1, ZFAT, ZFC3H1,
ZFP1, ZFP14, ZFP3, ZFP36, ZFP36L1, ZFP62, ZFP64, ZFP69, ZFP91, ZFP91-CNTF, ZFPL1, ZFPM1, ZFYVE1, ZFYVE16, ZFYVE19, ZFYVE26, ZFYVE27, ZG16B, ZGPAT, ZGRF1, ZHX1, ZHX1-C8orf76, ZKSCAN1, ZKSCAN2, ZKSCAN3,
ZKSCAN4, ZKSCAN5, ZKSCAN8, ZMAT2, ZMAT3, ZMAT5, ZMPSTE24, ZMYM6, ZMYND12, ZNF100, ZNF101, ZNF107, ZNF112, ZNF114, ZNF12, ZNF133, ZNF134, ZNF136, ZNF138, ZNF140, ZNF141, ZNF142, ZNF143, ZNF148, ZNF155,
ZNF16, ZNF160, ZNF165, ZNF169, ZNF174, ZNF18, ZNF180, ZNF181, ZNF182, ZNF184, ZNF189, ZNF195, ZNF197, ZNF2, ZNF20, ZNF200, ZNF202, ZNF205, ZNF211, ZNF212, ZNF213, ZNF219, ZNF221, ZNF222, ZNF223,
ZNF224, ZNF225, ZNF226, ZNF227, ZNF229, ZNF23, ZNF230, ZNF233, ZNF234, ZNF235, ZNF239, ZNF24, ZNF25, ZNF250, ZNF251, ZNF252P, ZNF252P-AS1, ZNF254, ZNF256, ZNF257, ZNF26, ZNF263, ZNF266, ZNF267, ZNF268,
ZNF271P, ZNF273, ZNF274, ZNF277, ZNF280C, ZNF281, ZNF283, ZNF284, ZNF285, ZNF292, ZNF3, ZNF302, ZNF304, ZNF317, ZNF318, ZNF319, ZNF321P, ZNF322, ZNF324, ZNF324B, ZNF326, ZNF331, ZNF333, ZNF335, ZNF337,
ZNF33A, ZNF33B, ZNF34, ZNF343, ZNF345, ZNF35, ZNF350, ZNF354A, ZNF354B, ZNF354C, ZNF367, ZNF37BP, ZNF384, ZNF394, ZNF396, ZNF397, ZNF398, ZNF408, ZNF41, ZNF410, ZNF414, ZNF416, ZNF417, ZNF419, ZNF420,
ZNF425, ZNF429, ZNF43, ZNF430, ZNF431, ZNF432, ZNF436, ZNF436-AS1, ZNF438, ZNF44, ZNF442, ZNF443, ZNF444, ZNF446, ZNF449, ZNF45, ZNF451, ZNF460, ZNF461, ZNF468, ZNF473, ZNF473CR, ZNF48, ZNF480, ZNF484,
ZNF485, ZNF486, ZNF487, ZNF490, ZNF493, ZNF496, ZNF497, ZNF500, ZNF506, ZNF512, ZNF517, ZNF518A, ZNF524, ZNF525, ZNF528, ZNF530, ZNF546, ZNF547, ZNF548, ZNF549, ZNF551, ZNF552, ZNF554, ZNF557, ZNF562,
ZNF563, ZNF564, ZNF567, ZNF568, ZNF569, ZNF57, ZNF570, ZNF572, ZNF573, ZNF575, ZNF576, ZNF579, ZNF584, ZNF585A, ZNF585B, ZNF586, ZNF587, ZNF589, ZNF593, ZNF594, ZNF595, ZNF597, ZNF598, ZNF599, ZNF600,
ZNF606, ZNF610, ZNF611, ZNF614, ZNF616, ZNF619, ZNF620, ZNF621, ZNF622, ZNF623, ZNF628, ZNF629, ZNF630, ZNF641, ZNF646, ZNF652, ZNF653, ZNF668, ZNF669, ZNF670, ZNF670-ZNF695, ZNF672, ZNF675, ZNF678, ZNF680,
ZNF681, ZNF684, ZNF687, ZNF688, ZNF689, ZNF691, ZNF692, ZNF696, ZNF697, ZNF7, ZNF70, ZNF700, ZNF701, ZNF706, ZNF707, ZNF708, ZNF709, ZNF718, ZNF721, ZNF724, ZNF726, ZNF736, ZNF737, ZNF738, ZNF74,
ZNF740, ZNF747, ZNF75A, ZNF76, ZNF761, ZNF764, ZNF765, ZNF766, ZNF767P, ZNF768, ZNF773, ZNF774, ZNF776, ZNF778, ZNF780A, ZNF780B, ZNF782, ZNF785, ZNF786, ZNF787, ZNF789, ZNF79, ZNF790, ZNF791, ZNF793,
ZNF799, ZNF800, ZNF805, ZNF808, ZNF81, ZNF813, ZNF815P, ZNF816, ZNF816-ZNF321P, ZNF823, ZNF829, ZNF830, ZNF836, ZNF837, ZNF84, ZNF841, ZNF845, ZNF846, ZNF85, ZNF850, ZNF860, ZNF875, ZNF879, ZNF91, ZNF92,
ZNF93, ZNFX1, ZNHIT1, ZNHIT2, ZNHIT3, ZNHIT6, ZNRD2, ZPR1, ZRANB2, ZRANB3, ZSCAN16, ZSCAN20, ZSCAN21, ZSCAN22, ZSCAN25, ZSCAN29, ZSCAN30, ZSCAN32, ZSCAN9, ZSWIM3, ZSWIM6, ZSWIM8, ZUP1, ZW10, ZWILCH,
ZWINT, ZYX, ZZEF1, ZZZ3

Gene set: ELF1_MCF-7_hg19_2
